Organism: Mus musculus
Source: miEAA, miRTarBase mature

microRNAs (6):
mmu-miR-362-3p mmu-miR-546 mmu-miR-298-5p mmu-miR-329-3p mmu-miR-709 mmu-miR-672-5p

microRNA set: Dffb
